Hematopoietic PBMC BTO:0001008 81213151614 replicate02-6
Homo sapiens, Enrichr library ProteomicsDB 2020

Set type: proteins with high abundance in a cell line or tissue by mass spectrometry
Resource: https://www.proteomicsdb.org/

Genes (46):
PHF12, TNRC6C, PPL, RGL2, CASZ1, PRUNE2, PLXNA2, TNRC18, ARHGAP39, CBFA2T2, TNIK, EPC1, CSPP1, KDM6A, FCER1G, LARP6, FBXO11, SETDB1, MANSC1, ZBTB2, ADAT1, POLI, ITGB8, LMTK2, SENP6,
TRERF1, TPCN1, SREBF2, FAAP100, STARD13, TTC21B, SNX14, NDEL1, SIK2, USP40, LYST, REST, LATS1, GTF2IRD1, AHDC1, BARD1, TBX3, PHF21A, COG4, EVI5, BCOR
